abnormal pH regulation
Mus musculus, Mouse Genome Informatics, Mammalian Phenotype annotations of single-gene genotypes

anomaly in the function of the buffer systems of the body in combination with the respiratory and renal systems that control the relative acidity or alkalinity of the body, as measured by the concentration of hydrogen ion

Identifier: MP:0004043
Parent terms: is a abnormal homeostasis
Child terms with annotated genes: abnormal blood pH regulation (13); alkalosis (7); acidosis (30)

Genes whose perturbation gives this phenotype (9):
- Cul3 (cullin 3): Cul3<tm1.1Arte>/Cul3<+> PMID:26286618
- Atp7a (ATPase, copper transporting, alpha polypeptide): Atp7a<Mo-vbr>/Y PMID:9342151
- Sh3glb2 (SH3-domain GRB2-like endophilin B2): Sh3glb2<Gt(OST224737)Lex>/Sh3glb2<Gt(OST224737)Lex> PMID:28455444
- Slc4a10 (solute carrier family 4, sodium bicarbonate cotransporter-like, member 10): Slc4a10<tm1.1Cahb>/Slc4a10<tm1.1Cahb> PMID:18165320
- Atp6v1b1 (ATPase, H+ transporting, lysosomal V1 subunit B1): Atp6v1b1<tm1Choo>/Atp6v1b1<tm1Choo> PMID:23028982
- Slc9a9 (solute carrier family 9 (sodium/hydrogen exchanger), member 9): Slc9a9<tm2d(KOMP)Wtsi>/Slc9a9<tm2d(KOMP)Wtsi> PMID:29362376
- Slc22a14 (solute carrier family 22 (organic cation transporter), member 14): Slc22a14<em1Fjw>/Slc22a14<em1Fjw> PMID:34704967
- Slc4a7 (solute carrier family 4, sodium bicarbonate cotransporter, member 7): Slc4a7<Gt(RRL021)Byg>/Slc4a7<Gt(RRL021)Byg> PMID:18077606
- Slc4a3 (solute carrier family 4 (anion exchanger), member 3): Slc4a3<tm1Cahb>/Slc4a3<tm1Cahb> PMID:16354689

Further genes annotated to more specific terms (35):
Atp6v0a4, Bsnd, Ca2, Clcnkb, Edn2, Ednrb, Ercc1, Foxi1, Gpr4, Hacd2, Hbb-b1, Hif1an, Hprt1, Insr, Kcnj1, Klhl3, Mmut, mt-Nd6, Nos1, Oxct1, Ren1, Rhcg, Ryr1, Scnn1b, Slc12a1,
Slc12a7, Slc26a7, Slc4a1, Slc4a4, Slc4a5, Slc9a3, Sod2, Stk39, Tmem38b, Wnk4
